Organism: Homo sapiens
Source: miEAA, miRPathDB Reactome mature

microRNAs (13):
hsa-miR-133a-5p, hsa-miR-30c-5p, hsa-miR-323b-5p, hsa-miR-410-5p, hsa-miR-425-3p, hsa-miR-4508, hsa-miR-4632-3p, hsa-miR-494-5p, hsa-miR-5089-3p, hsa-miR-524-3p, hsa-miR-525-3p, hsa-miR-744-5p, hsa-miR-8074

microRNA set: Rho GTPase cycle
